# ZNF503 (zinc finger protein 503)

Organism: Homo sapiens
Source: ChEA3 tissue library, ovary
Content: genes co-expressed with the factor in samples of this tissue

Co-expressed genes (300):
SOX17, VWA1, DOK7, EPHA1, TSNARE1, HID1, IGSF9, PLXNB1, PRRG2, SLC49A3, CXXC5, SCNN1A, CLDN3, EPS8L1, PRKD2, SUSD2, RBM38, CCDC154, ARHGEF17, TMC4, CDH22, SPINT1, JUP, DUX4L27, KLHL14,
DYRK1B, AHDC1, ATG2A, SPON1, ZNF775, ATRIP, WDR81, IGSF8, CSPG4P10, GGT7, RNF44, CICP11, RP11-53M11.5, BMP7, AMOT, WFIKKN1, IFNL4, BCAM, TPPP, SLC45A4, PPP1R21, IRF2BPL, ASS1P1, AKT2, GSN,
ZNF362, MROH6, ABCA17P, RP11-97N10.1, SAMD10, SLC27A1, AC018442.1, RP11-747H12.1, MFSD6L, AMELX, ST14, SMIM19, SLC25A5P5, RP6-218J18.2, AGRN, TAS1R3, NHSL3, KRTAP10-13P, OR8R1P, OR51H2P, MTND1P11, PTCRA, RP11-560A7.1, PPP1R16A, SLC35H1,
MTCL2, GARIN5B, RP11-549A6.1, RP11-397E7.4, LAMA5, CH507-254M2.4, PSTPIP1, RASSF7, RP11-510M2.4, LGALS7, SUMO2P17, MAPK15, RP5-901A4.5, RP11-296P7.4, CELSR1, RP11-1109M24.15, MTND4LP10, KRT8P23, ZNF512B, MED28P8, RP5-964H19.2, PML, OR2A12, CRYAA, YBX1P7,
CICP20, SLC1A7, OR51F5P, ARVCF, CRIP2, RAI1, ZNF724, ZFYVE21, RP11-565H13.3, SPINT2, GRIK5, LSR, BCORL1, SOX10, MAMLD1, SH2D7, RP11-677O4.4, Z95704.3, TNK1, BTN1A1, ITPKB, EEF1DP5, MTCO1P51, RP3-497J21.1, SLC22A8,
SPTBN2, WFDC2, GOLGA2P7, ZBTB46, IRX1, GALNTL6, RP11-807H22.5, ATP2B3, FOXJ1, ESPN, SDHAP2, LDB1, C20orf204, PKD1P1, OR10R3P, EXOGP1, KRTAP5-9, C19orf47, EPPK1, RP11-419M24.5, RREB1, OR51I1, PAK4, NPR1, C6orf47,
RP1-4G17.5, SLC27A3, GNB5, SRCIN1, CNGA4, AC006509.4, PLEKHG7, CTD-2521M24.10, ARL2BPP1, OR8H1, MYL10, CTD-2258A20.3, UBA7, FIG4, ZNF517, SEMA4C, FAM90A10, CLRN2, SPATA31A7, ATP13A1, RYR1, RASSF10, PTPRU, RAB43, AC002984.2,
TMEM129, LARGE2, BEND3P2, LTBP3, KIAA2013, OSCAR, GPR173, VEGFB, IGHA2, TPRG1L, NCOR2, RP11-995C19.2, SLC12A7, CRB2, RAB6B, CSKMT, VPS51, FAM43A, MIB2, MYLIP, SEPTIN4, KIAA1217, MEX3A, EYA2, TEDDM1,
THBD, ZMIZ1, NOXA1, TNS2, CLIP3, ASPNAT, RP11-140K17.2, BX842568.1, FBXW8, LRRC24, EMX2, OR7E8P, MARK2P6, RP11-169K16.8, HARS1, LRIG1, INTS5, RP11-49K24.9, ANO9, SCARA3, CICP14, SACK1E, BRWD1P3, FAM27E3, THSD4,
SLC5A5, SEMA5B, LYPD1, GAS6, SNX21, EEF1A1P34, CHCHD2P9, TRIL, DDR1, UNC5B, RP11-1023L17.1, VASN, CTSF, NYNRIN, PAX8, C1QTNF5, VWA2, GDPD5, RP11-333A23.2, ZFTRAF1, SCRIB, CBLC, RP11-794P6.2, ADCY10P1, ZFP36L2,
ATP9A, USP16, BICDL2, ERF, TRAK1, MSLN, HEY2, EPN3, OBSCN, TSC2, KSR2, PARP10, SAMD4B, D2HGDH, SH2B1, NUDT16L2P, SLC35G3, DUSP8P1, PLEKHA7, ANGEL1, CLMN, RAI2, HS6ST1, PGAP3, SRGAP3,
SLC35E2B, ANKRD65, FBL, MEGF6, HDAC6, RP11-420H19.1, MGAT3, PLEKHG4B, H4C9, CABLES2, GATD3, GAS1, ALKBH7, MYH14, FCN1, PLEKHB1, UNC93B1, DRG1, NR2F6, HMGB1P41, BCL11A, BEND3, ESCO1, GPRASP3P1, RBBP8NL
